Set: Bile duct cysts
Species: Homo sapiens
Database: Enrichr library Rare Diseases GeneRIF ARCHS4 Predictions
Set type: genes associated with a disease
Resource: https://www.ncbi.nlm.nih.gov/gene/about-generif

Genes (200):
ACIN1, ACSL1, ADAR, AKT1, ANAPC2, ANXA11, AP5B1, APH1A, APOBR, ARAP1, ARHGAP27, ARHGEF11, ARHGEF18, ARHGEF2, ATXN7L3, B4GALT5, BAZ2A, BCL3, BLTP2, CANT1, CDC42BPB, CELA3A, CHMP4B, CHST15, CIC,
CMTR1, CNOT1, CPA2, CPSF7, CSK, CSNK1G2, CTDSP1, CTDSP2, CTNND1, CTRB1, CUZD1, DDX17, DHX34, DNM2, EFHD2, EHBP1L1, EIF4G1, ELF4, ELL, ERF, ERGIC1, FAM120A, FBRS, FLII, FMNL1,
GAA, GAK, GANAB, GATAD2A, GLYR1, GMIP, GNAI2, GNB2, GPR107, GRINA, GRK2, GRN, HCK, HDLBP, HELZ2, HNRNPL, HNRNPUL1, HTT, HUWE1, IFNGR2, IGF2R, IL13RA1, IL17RA, INPPL1, ISY1-RAB43,
KCNQ1, KDM2A, KDM3B, KDM5C, KHNYN, KIAA2013, KLF13, LAMP1, LASP1, LILRB2, LILRB3, LITAF, LRP10, LYN, MAML1, MAN2B1, MAPKAPK2, MARK2, MCL1, MGAT1, MGAT4B, MINK1, MLEC, MOGS, MYH9,
MYO9B, N4BP1, NADK, NBEAL2, NCF2, NFKB2, NOD2, NOP9, NUCB1, NUMA1, OGFR, OSBP, OSCAR, PACSIN2, PARP10, PBX2, PCNX3, PGAP6, PHRF1, PICALM, PLA2G1B, PLCB3, PLEKHO2, PLXNB2, PNPLA6,
PPP1R9B, PPP6R1, PRKCD, PRRC2A, PRSS2, PTPRJ, RAB35, RAPGEF1, RARA, REG1B, REG3G, RNF169, RPS6KA1, RXRA, SBF1, SBNO2, SEC16A, SECTM1, SEPTIN9, SH3BP1, SH3BP5L, SIGLEC9, SIRPA, SLC38A10, SLC6A6,
SMCR8, SMG5, SP1, SPI1, SRRM2, STAT6, STK24, STK40, SUN2, SUPT6H, TAOK2, TBC1D2B, TCF20, TCIRG1, TEP1, TFE3, TGFB1, TGOLN2, TLN1, TLR2, TLR8, TM9SF3, TMBIM1, TMEM127, TMEM259,
TNFRSF1B, TNIP1, TPCN1, TRAPPC10, TRAPPC14, TRIM25, TRIP12, TRRAP, TYK2, TYMP, U2AF2, UBN1, UBR4, UNC93B1, UPF1, USP19, VASP, WDR81, WDTC1, XPO6, ZDHHC18, ZDHHC5, ZNF592, ZNF710, ZSWIM8
